# Kidney (part 6 of 6)

Organism: Homo sapiens
Source: Enrichr library Jensen TISSUES
Set type: genes or proteins expressed in a tissue or cell type
Resource: http://tissues.jensenlab.org/

Genes, continued:
TAF8, TAF9B, TAFA2, TAFA3, TAFA4, TAFA5, TAFAZZIN, TAGAP, TAGLN, TAGLN2, TAGLN3, TAL1, TAL2, TALDO1, TAMALIN, TAMM41, TANC1, TANC2, TANGO2, TANGO6, TANK, TAOK1, TAOK2, TAOK3, TAP1,
TAP2, TAPBP, TAPBPL, TAPT1, TARBP1, TARBP2, TARDBP, TARM1, TARS1, TARS2, TARS3, TAS1R1, TAS1R3, TAS2R1, TAS2R10, TAS2R13, TAS2R14, TAS2R19, TAS2R39, TAS2R4, TAS2R40, TAS2R42, TAS2R5, TAS2R50, TAS2R60,
TASL, TASOR, TASOR2, TASP1, TAT, TATDN1, TATDN2, TATDN3, TAX1BP1, TAX1BP3, TBATA, TBC1D1, TBC1D10A, TBC1D10B, TBC1D12, TBC1D13, TBC1D14, TBC1D15, TBC1D16, TBC1D17, TBC1D19, TBC1D2, TBC1D20, TBC1D21, TBC1D22A,
TBC1D22B, TBC1D23, TBC1D24, TBC1D25, TBC1D26, TBC1D28, TBC1D2B, TBC1D3, TBC1D30, TBC1D31, TBC1D32, TBC1D3B, TBC1D3C, TBC1D3F, TBC1D3H, TBC1D4, TBC1D5, TBC1D7, TBC1D8, TBC1D8B, TBC1D9, TBC1D9B, TBCA, TBCB, TBCC,
TBCCD1, TBCD, TBCE, TBCEL, TBCK, TBK1, TBKBP1, TBL1X, TBL1XR1, TBL1Y, TBL2, TBL3, TBP, TBPL1, TBPL2, TBR1, TBX10, TBX18, TBX19, TBX2, TBX21, TBX22, TBX3, TBX4, TBX5,
TBXA2R, TBXAS1, TBXT, TC2N, TCAF1, TCAF2, TCAIM, TCAP, TCEA1, TCEA2, TCEA3, TCEAL1, TCEAL2, TCEAL3, TCEAL4, TCEAL5, TCEAL6, TCEAL7, TCEAL8, TCEAL9, TCEANC, TCEANC2, TCERG1, TCF12, TCF15,
TCF19, TCF20, TCF21, TCF25, TCF3, TCF4, TCF7, TCF7L1, TCF7L2, TCFL5, TCHH, TCHHL1, TCHP, TCIM, TCIRG1, TCL1A, TCL1B, TCN1, TCN2, TCOF1, TCP1, TCP10L, TCP10L2, TCP11L1, TCP11L2,
TCTA, TCTN1, TCTN2, TCTN3, TDG, TDO2, TDP1, TDP2, TDRD1, TDRD10, TDRD12, TDRD15, TDRD3, TDRD5, TDRD7, TDRD9, TDRKH, TDRP, TEAD1, TEAD2, TEAD3, TEAD4, TEC, TECPR1, TECPR2,
TECR, TECRL, TECTA, TEDC1, TEDC2, TEF, TEFM, TEK, TEKT1, TEKT2, TEKT3, TEKT4, TEKT5, TEKTIP1, TEKTL1, TELO2, TENM1, TENM2, TENM3, TENM4, TENT2, TENT4A, TENT4B, TENT5A, TENT5B,
TENT5C, TENT5D, TEP1, TEPSIN, TERB1, TERB2, TERF1, TERF2, TERF2IP, TERT, TES, TESC, TESK1, TESK2, TESMIN, TESPA1, TET1, TET2, TET3, TEX10, TEX11, TEX12, TEX13B, TEX14, TEX15,
TEX2, TEX22, TEX26, TEX261, TEX264, TEX29, TEX30, TEX35, TEX36, TEX44, TEX47, TEX55, TEX56P, TEX9, TF, TFAM, TFAP2A, TFAP2B, TFAP2C, TFAP2D, TFAP4, TFB1M, TFB2M, TFCP2, TFCP2L1,
TFDP1, TFDP2, TFE3, TFEB, TFEC, TFF1, TFF3, TFG, TFIP11, TFPI, TFPI2, TFPT, TFR2, TFRC, TG, TGDS, TGFA, TGFB1, TGFB1I1, TGFB2, TGFB3, TGFBI, TGFBR1, TGFBR2, TGFBR3,
TGFBRAP1, TGIF1, TGIF2, TGIF2LY, TGM1, TGM2, TGM3, TGM4, TGM5, TGM6, TGM7, TGOLN2, TGS1, TH, THADA, THAP1, THAP10, THAP11, THAP12, THAP2, THAP3, THAP4, THAP5, THAP6, THAP7,
THAP8, THAP9, THBD, THBS1, THBS2, THBS3, THBS4, THEM4, THEM5, THEM6, THEMIS, THEMIS2, THG1L, THNSL1, THNSL2, THOC1, THOC2, THOC3, THOC5, THOC6, THOC7, THOP1, THPO, THRA, THRAP3,
THRB, THRSP, THSD1, THSD4, THSD7A, THSD7B, THTPA, THUMPD1, THUMPD2, THUMPD3, THY1, THYN1, TIA1, TIAL1, TIAM1, TIAM2, TICAM1, TICAM2, TIE1, TIFA, TIGAR, TIGD1, TIGD1L2, TIGD2, TIGD3,
TIGD4, TIGD5, TIGD6, TIGD7, TIMCC, TIMD4, TIMELESS, TIMM10, TIMM10B, TIMM13, TIMM17A, TIMM17B, TIMM21, TIMM22, TIMM23B, TIMM29, TIMM44, TIMM50, TIMM8A, TIMM8B, TIMM9, TIMMDC1, TIMP1, TIMP2, TIMP3,
TIMP4, TINAG, TINAGL1, TINF2, TIPARP, TIPE1, TIPE3, TIPIN, TIPRL, TIRAP, TJAP1, TJP1, TJP2, TJP3, TK1, TK2, TKFC, TKT, TKTL1, TKTL2, TLCD1, TLCD2, TLCD3A, TLCD3B, TLCD4,
TLCD5, TLDC2, TLE1, TLE2, TLE3, TLE4, TLE5, TLE6, TLK1, TLK2, TLL1, TLL2, TLN1, TLN2, TLNRD1, TLR1, TLR2, TLR3, TLR4, TLR5, TLR7, TLR8, TLR9, TLX2, TLX3,
TM2D1, TM2D2, TM2D3, TM4SF1, TM4SF18, TM4SF4, TM4SF5, TM6SF1, TM6SF2, TM7SF2, TM7SF3, TM9SF1, TM9SF2, TM9SF3, TM9SF4, TMA16, TMA7, TMBIM1, TMBIM4, TMBIM6, TMC1, TMC2, TMC3, TMC4, TMC5,
TMC6, TMC7, TMC8, TMCC1, TMCC2, TMCC3, TMCO1, TMCO4, TMCO5A, TMCO6, TMED1, TMED10, TMED2, TMED3, TMED4, TMED5, TMED6, TMED8, TMED9, TMEFF2, TMEM100, TMEM101, TMEM102, TMEM106A, TMEM106B,
TMEM106C, TMEM107, TMEM108, TMEM109, TMEM11, TMEM114, TMEM115, TMEM116, TMEM117, TMEM119, TMEM120B, TMEM121, TMEM121B, TMEM123, TMEM126A, TMEM126B, TMEM127, TMEM128, TMEM129, TMEM130, TMEM131, TMEM131L, TMEM132A, TMEM132B, TMEM132C,
TMEM132E, TMEM132E-DT, TMEM134, TMEM135, TMEM138, TMEM139, TMEM140, TMEM141, TMEM143, TMEM144, TMEM145, TMEM147, TMEM14A, TMEM14B, TMEM14C, TMEM14EP, TMEM150A, TMEM150B, TMEM150C, TMEM151A, TMEM151B, TMEM154, TMEM156, TMEM160, TMEM161A,
TMEM161B, TMEM163, TMEM164, TMEM165, TMEM167A, TMEM167B, TMEM168, TMEM169, TMEM17, TMEM170A, TMEM170B, TMEM171, TMEM174, TMEM175, TMEM176A, TMEM176B, TMEM177, TMEM178A, TMEM179B, TMEM18, TMEM181, TMEM182, TMEM183A, TMEM184A, TMEM184B,
TMEM184C, TMEM185A, TMEM186, TMEM187, TMEM190, TMEM192, TMEM196, TMEM198, TMEM200A, TMEM200C, TMEM201, TMEM202, TMEM203, TMEM204, TMEM205, TMEM207, TMEM208, TMEM209, TMEM212, TMEM213, TMEM214, TMEM215, TMEM216, TMEM218, TMEM219,
TMEM220, TMEM221, TMEM222, TMEM223, TMEM225, TMEM229A, TMEM229B, TMEM230, TMEM231, TMEM232, TMEM233, TMEM234, TMEM235, TMEM236, TMEM237, TMEM238, TMEM242, TMEM243, TMEM245, TMEM248, TMEM25, TMEM252, TMEM253, TMEM254, TMEM255A,
TMEM255B, TMEM256, TMEM258, TMEM259, TMEM26, TMEM260, TMEM263, TMEM266, TMEM267, TMEM268, TMEM273, TMEM31, TMEM33, TMEM35A, TMEM35B, TMEM37, TMEM38A, TMEM38B, TMEM39A, TMEM39B, TMEM40, TMEM41A, TMEM41B, TMEM42, TMEM43,
TMEM44, TMEM45A, TMEM45B, TMEM47, TMEM50A, TMEM50B, TMEM51, TMEM51-AS2, TMEM52, TMEM52B, TMEM53, TMEM54, TMEM59, TMEM59L, TMEM60, TMEM61, TMEM62, TMEM63A, TMEM63B, TMEM63C, TMEM64, TMEM65, TMEM67, TMEM68, TMEM69,
TMEM70, TMEM71, TMEM72, TMEM74, TMEM74B, TMEM78, TMEM79, TMEM80, TMEM81, TMEM82, TMEM86A, TMEM86B, TMEM87A, TMEM87B, TMEM88, TMEM89, TMEM8B, TMEM9, TMEM91, TMEM92, TMEM94, TMEM97, TMEM98, TMEM9B, TMF1,
TMIE, TMIGD1, TMIGD2, TMLHE, TMOD1, TMOD2, TMOD3, TMPO, TMPPE, TMPRSS11A, TMPRSS11B, TMPRSS11D, TMPRSS11E, TMPRSS11F, TMPRSS12, TMPRSS13, TMPRSS15, TMPRSS2, TMPRSS3, TMPRSS4, TMPRSS7, TMPRSS9, TMSB10, TMSB15A, TMSB4X,
TMSB4XP4, TMSB4Y, TMT1A, TMT1B, TMTC1, TMTC2, TMTC3, TMTC4, TMUB1, TMUB2, TMX1, TMX2, TMX3, TMX4, TNC, TNFAIP1, TNFAIP2, TNFAIP3, TNFAIP6, TNFAIP8, TNFRSF10A, TNFRSF10B, TNFRSF10C, TNFRSF10D, TNFRSF11A,
TNFRSF11B, TNFRSF12A, TNFRSF13B, TNFRSF13C, TNFRSF14, TNFRSF17, TNFRSF18, TNFRSF19, TNFRSF1A, TNFRSF1B, TNFRSF21, TNFRSF25, TNFRSF6B, TNFRSF8, TNFRSF9, TNFSF10, TNFSF11, TNFSF12, TNFSF13, TNFSF13B, TNFSF14, TNFSF15, TNFSF18, TNFSF4, TNFSF9,
TNIK, TNIP1, TNIP2, TNIP3, TNK1, TNK2, TNKS, TNKS2, TNMD, TNN, TNNC1, TNNC2, TNNI1, TNNI2, TNNI3, TNNI3K, TNNT1, TNNT2, TNPO1, TNPO2, TNPO3, TNR, TNRC18, TNRC6A, TNRC6B,
TNRC6C, TNS1, TNS2, TNS3, TNS4, TNXB, TOB1, TOB2, TOE1, TOGARAM1, TOGARAM2, TOLLIP, TOM1, TOM1L1, TOM1L2, TOMM20, TOMM20L, TOMM22, TOMM34, TOMM40, TOMM40L, TOMM5, TOMM6, TOMM7, TOMM70,
TONSL, TOP1, TOP1MT, TOP2A, TOP2B, TOP3A, TOP6BL, TOPAZ1, TOPBP1, TOPORS, TOR1A, TOR1AIP1, TOR1AIP2, TOR1B, TOR2A, TOR3A, TOR4A, TOX, TOX3, TOX4, TP53, TP53AIP1, TP53BP1, TP53BP2, TP53I11,
TP53I13, TP53I3, TP53INP1, TP53INP2, TP53RK, TP53TG3C, TP63, TP73, TPBG, TPCN1, TPCN2, TPD52, TPD52L1, TPD52L2, TPD52L3, TPGS1, TPGS2, TPH1, TPH2, TPI1, TPK1, TPM1, TPM2, TPM3, TPM4,
TPMT, TPP1, TPP2, TPPP, TPPP2, TPPP3, TPR, TPRA1, TPRG1, TPRG1L, TPRKB, TPRN, TPRX1, TPSAB1, TPSD1, TPSG1, TPST1, TPST2, TPT1, TPTE2, TPX2, TRA2A, TRA2B, TRABD, TRABD2A,
TRADD, TRAF1, TRAF2, TRAF3, TRAF3IP2, TRAF3IP3, TRAF4, TRAF5, TRAF6, TRAF7, TRAFD1, TRAIP, TRAK1, TRAK2, TRAM1, TRAM1L1, TRAM2, TRANK1, TRAP1, TRAPPC1, TRAPPC10, TRAPPC11, TRAPPC12, TRAPPC13, TRAPPC14,
TRAPPC2, TRAPPC2L, TRAPPC3, TRAPPC4, TRAPPC5, TRAPPC6A, TRAPPC6B, TRAPPC8, TRAPPC9, TRARG1, TRDMT1, TRDN, TREH, TREM1, TREM2, TREML2, TREML4, TRERF1, TREX1, TRH, TRHDE, TRIAP1, TRIB1, TRIB2, TRIB3,
TRIM10, TRIM11, TRIM13, TRIM14, TRIM15, TRIM16, TRIM16L, TRIM17, TRIM2, TRIM21, TRIM22, TRIM23, TRIM24, TRIM25, TRIM26, TRIM27, TRIM28, TRIM29, TRIM3, TRIM32, TRIM33, TRIM35, TRIM36, TRIM37, TRIM38,
TRIM4, TRIM41, TRIM42, TRIM43, TRIM44, TRIM45, TRIM46, TRIM47, TRIM49C, TRIM5, TRIM50, TRIM51, TRIM52, TRIM55, TRIM56, TRIM58, TRIM59, TRIM6, TRIM60, TRIM61, TRIM62, TRIM63, TRIM64C, TRIM65, TRIM66,
TRIM67, TRIM68, TRIM69, TRIM7, TRIM71, TRIM72, TRIM73, TRIM74, TRIM8, TRIM9, TRIML1, TRIML2, TRIO, TRIOBP, TRIP10, TRIP11, TRIP12, TRIP13, TRIP4, TRIP6, TRIQK, TRIR, TRIT1, TRMO, TRMT1,
TRMT10A, TRMT10B, TRMT10C, TRMT11, TRMT112, TRMT13, TRMT1L, TRMT2A, TRMT2B, TRMT44, TRMT5, TRMT6, TRMT61A, TRMT61B, TRMT9B, TRMU, TRNAU1AP, TRNT1, TRO, TROAP, TRPA1, TRPC1, TRPC4, TRPC4AP, TRPC7,
TRPM1, TRPM3, TRPM4, TRPM5, TRPM6, TRPM7, TRPM8, TRPS1, TRPT1, TRPV1, TRPV2, TRPV4, TRPV5, TRPV6, TRRAP, TRUB1, TRUB2, TSACC, TSC1, TSC2, TSC22D1, TSC22D2, TSC22D3, TSC22D4, TSEN15,
TSEN2, TSEN34, TSEN54, TSFM, TSG101, TSGA10, TSGA13, TSHR, TSHZ1, TSHZ2, TSHZ3, TSKS, TSKU, TSLIG1, TSLIG2, TSLIG3A, TSLIG3B, TSLIG3C, TSN, TSNARE1, TSNAX, TSNAXIP1, TSPAN1, TSPAN12, TSPAN13,
TSPAN14, TSPAN15, TSPAN16, TSPAN17, TSPAN18, TSPAN19, TSPAN2, TSPAN3, TSPAN31, TSPAN32, TSPAN33, TSPAN4, TSPAN5, TSPAN6, TSPAN7, TSPAN8, TSPAN9, TSPEAR, TSPO, TSPOAP1, TSPYL1, TSPYL2, TSPYL4, TSPYL5, TSR1,
TSR2, TSR3, TSSC4, TSSK3, TST, TSTD1, TSTD2, TTBK1, TTBK2, TTC1, TTC12, TTC13, TTC14, TTC16, TTC17, TTC19, TTC21A, TTC21B, TTC22, TTC23, TTC23L, TTC24, TTC27, TTC28, TTC29,
TTC3, TTC31, TTC32, TTC33, TTC36, TTC38, TTC39A, TTC39B, TTC39C, TTC4, TTC5, TTC7A, TTC7B, TTC8, TTC9, TTC9B, TTC9C, TTF1, TTF2, TTI1, TTI2, TTK, TTL, TTLL1, TTLL10,
TTLL11, TTLL12, TTLL13, TTLL2, TTLL3, TTLL4, TTLL5, TTLL6, TTLL7, TTLL8, TTLL9, TTN, TTPA, TTPAL, TTR, TTYH1, TTYH2, TTYH3, TUB, TUBA1A, TUBA1B, TUBA1C, TUBA3C, TUBA3D, TUBA3E,
TUBA4A, TUBA8, TUBAL3, TUBB, TUBB1, TUBB2A, TUBB2B, TUBB3, TUBB4A, TUBB4B, TUBB6, TUBB8, TUBD1, TUBE1, TUBG1, TUBG2, TUBGCP2, TUBGCP3, TUBGCP4, TUBGCP5, TUBGCP6, TUFM, TUFT1, TULP2, TULP3,
TULP4, TUSC1, TUSC2, TUSC3, TUT1, TUT4, TUT7, TVP23A, TVP23C, TWF1, TWF2, TWIST1, TWNK, TWSG1, TXK, TXLNA, TXLNB, TXLNG, TXN, TXN2, TXNDC11, TXNDC12, TXNDC15, TXNDC16, TXNDC17,
TXNDC2, TXNDC5, TXNDC8, TXNDC9, TXNIP, TXNL1, TXNL4A, TXNL4B, TXNRD1, TXNRD2, TXNRD3, TYK2, TYMP, TYMS, TYMSOS, TYRO3, TYROBP, TYRP1, TYSND1, TYW1, TYW2, TYW3, TYW5, U2AF1, U2AF1L4,
U2AF2, U2SURP, UACA, UAP1, UAP1L1, UBA1, UBA2, UBA3, UBA5, UBA52, UBA6, UBA7, UBAC1, UBAC2, UBALD1, UBALD2, UBAP1, UBAP2, UBAP2L, UBASH3B, UBB, UBC, UBD, UBE2A, UBE2B,
UBE2C, UBE2D1, UBE2D2, UBE2D3, UBE2D4, UBE2E1, UBE2E2, UBE2E3, UBE2F, UBE2G1, UBE2H, UBE2I, UBE2J1, UBE2J2, UBE2K, UBE2L3, UBE2L6, UBE2M, UBE2N, UBE2NL, UBE2O, UBE2Q1, UBE2Q2, UBE2QL1, UBE2R2,
UBE2S, UBE2T, UBE2U, UBE2V1, UBE2V2, UBE2W, UBE2Z, UBE3A, UBE3B, UBE3C, UBE3D, UBE4A, UBE4B, UBFD1, UBIAD1, UBL3, UBL4A, UBL4B, UBL5, UBL7, UBLCP1, UBN1, UBN2, UBOX5, UBP1,
UBQLN1, UBQLN2, UBQLN3, UBQLN4, UBQLNL, UBR1, UBR2, UBR3, UBR4, UBR5, UBR7, UBTD1, UBTD2, UBTF, UBXN1, UBXN10, UBXN11, UBXN2A, UBXN2B, UBXN4, UBXN6, UBXN7, UCHL1, UCHL3, UCHL5,
UCK1, UCK2, UCKL1, UCMA, UCN, UCN3, UCP1, UCP2, UCP3, UEVLD, UFC1, UFD1, UFL1, UFM1, UFSP1, UFSP2, UGCG, UGDH, UGGT1, UGGT2, UGP2, UGT1A4, UGT1A7, UGT2A1, UGT2A3,
UGT2B10, UGT2B11, UGT2B15, UGT2B17, UGT2B28, UGT2B4, UGT2B7, UGT3A1, UGT3A2, UGT8, UHMK1, UHRF2, UIMC1, ULBP2, ULBP3, ULK1, ULK2, ULK3, ULK4, UMOD, UMODL1, UMODL1-AS1, UMPS, UNC119, UNC119B,
UNC13A, UNC13B, UNC13C, UNC13D, UNC45A, UNC50, UNC5B, UNC5C, UNC5CL, UNC5D, UNC80, UNC93A, UNC93B1, UNG, UNK, UPB1, UPF1, UPF2, UPF3A, UPF3B, UPK1A, UPK1B, UPK2, UPK3A, UPK3B,
UPK3BL2, UPP1, UPP2, UPRT, UQCC1, UQCC2, UQCC3, UQCC4, UQCC5, UQCC6, UQCR10, UQCR11, UQCRB, UQCRC1, UQCRC2, UQCRFS1, UQCRH, UQCRQ, URB1, URB2, URGCP, URI1, URM1, UROC1, UROD,
UROS, USB1, USE1, USF1, USF2, USF3, USH1C, USH1G, USHBP1, USO1, USP1, USP10, USP11, USP12, USP13, USP14, USP15, USP16, USP17L10, USP17L13, USP17L15, USP17L18, USP17L2, USP17L20, USP17L21,
USP18, USP19, USP2, USP20, USP21, USP22, USP24, USP25, USP28, USP29, USP3, USP30, USP31, USP32, USP33, USP34, USP35, USP36, USP37, USP38, USP39, USP4, USP40, USP42, USP43,
USP44, USP45, USP46, USP47, USP48, USP49, USP5, USP50, USP53, USP54, USP6, USP6NL, USP7, USP8, USP9X, USP9Y, USPL1, UST, UTP11, UTP14A, UTP14C, UTP15, UTP18, UTP20, UTP23,
UTP25, UTP3, UTP4, UTP6, UTRN, UTS2, UTS2B, UTY, UVRAG, UVSSA, UXS1, UXT, VAC14, VAMP1, VAMP2, VAMP3, VAMP4, VAMP5, VAMP7, VAMP8, VANGL1, VANGL2, VAPA, VAPB, VARS1,
VARS2, VASH1, VASH2, VASN, VASP, VAT1, VAT1L, VAV1, VAV2, VAV3, VAX1, VBP1, VCAM1, VCAN, VCF1, VCF2, VCL, VCP, VCPIP1, VCPKMT, VCX, VCX2, VCX3A, VCX3B, VCY1B,
VDAC1, VDAC2, VDAC3, VDR, VEGFA, VEGFB, VEGFC, VEGFD, VENTX, VEPH1, VEZF1, VEZT, VGF, VGLL1, VGLL3, VGLL4, VHL, VIL1, VILL, VIM, VIP, VIPAS39, VIPR1, VIPR2, VIRMA,
VIT, VKORC1, VKORC1L1, VLDLR, VMA12, VMA21, VMA22, VMAC, VMO1, VMP1, VN1R1, VN1R2, VNN1, VNN2, VNN3P, VOPP1, VPREB1, VPREB3, VPS13A, VPS13B, VPS13C, VPS13D, VPS16, VPS18, VPS25,
VPS26A, VPS26B, VPS26C, VPS28, VPS29, VPS33A, VPS33B, VPS35, VPS35L, VPS36, VPS37A, VPS37B, VPS37C, VPS37D, VPS39, VPS41, VPS45, VPS4A, VPS4B, VPS50, VPS51, VPS52, VPS53, VPS54, VPS72,
VPS8, VPS9D1, VRK1, VRK2, VRK3, VRTN, VSIG1, VSIG10, VSIG2, VSIG4, VSIG8, VSIR, VSNL1, VSTM1, VSTM2A, VSTM2L, VSTM4, VSTM5, VSX2, VTA1, VTCN1, VTI1A, VTI1B, VWA1, VWA2,
VWA3A, VWA3B, VWA5A, VWA5B1, VWA5B2, VWA7, VWA8, VWC2, VWC2L, VWCE, VWDE, VWF, VXN, WAC, WAPL, WARS1, WARS2, WAS, WASF1, WASF2, WASF3, WASH4P, WASH6P, WASHC2A, WASHC3,
WASHC4, WASHC5, WASL, WBP1, WBP11, WBP1L, WBP2, WBP2NL, WBP4, WDCP, WDFY1, WDFY2, WDFY3, WDFY4, WDHD1, WDPCP, WDR1, WDR11, WDR12, WDR13, WDR17, WDR18, WDR19, WDR20, WDR24,
WDR25, WDR26, WDR27, WDR3, WDR31, WDR33, WDR35, WDR36, WDR37, WDR4, WDR41, WDR43, WDR44, WDR45, WDR45B, WDR46, WDR47, WDR48, WDR49, WDR5, WDR53, WDR54, WDR55, WDR59, WDR5B,
WDR6, WDR62, WDR64, WDR7, WDR70, WDR72, WDR73, WDR74, WDR75, WDR76, WDR77, WDR81, WDR82, WDR83, WDR83OS, WDR86, WDR87, WDR88, WDR89, WDR90, WDR91, WDR93, WDR97, WDSUB1, WDTC1,
WEE1, WEE2, WFDC1, WFDC10B, WFDC2, WFDC3, WFDC5, WFDC8, WFDC9, WFIKKN1, WFIKKN2, WFS1, WHAMM, WHR1, WHRN, WIF1, WIPF1, WIPF2, WIPF3, WIPI1, WIPI2, WIZ, WLS, WNK1, WNK2,
WNK3, WNK4, WNT10A, WNT10B, WNT11, WNT16, WNT2, WNT2B, WNT3A, WNT4, WNT5A, WNT5B, WNT6, WNT7A, WNT7B, WNT8A, WNT8B, WNT9A, WNT9B, WRAP53, WRAP73, WRN, WRNIP1, WSB1, WSB2,
WSCD1, WSCD2, WT1, WTAP, WTIP, WWC1, WWC2, WWC3, WWOX, WWP1, WWP2, WWTR1, XAB2, XAF1, XAGE2, XAGE3, XAGE5, XBP1, XCL1, XCL2, XCR1, XDH, XG, XIAP, XIRP2,
XK, XKR3, XKR4, XKR6, XKR8, XKR9, XKRX, XPA, XPC, XPNPEP1, XPNPEP2, XPNPEP3, XPO1, XPO4, XPO5, XPO6, XPO7, XPOT, XPR1, XRCC1, XRCC4, XRCC5, XRCC6, XRN1, XRN2,
XRRA1, XTBD1, XXYLT1, XYLB, XYLT1, XYLT2, YA011, YAE1, YAF2, YAP1, YARS1, YARS2, YBEY, YBX1, YBX2, YBX3, YDJC, YEATS2, YEATS4, YES1, YG018, YI025, YI029, YIF1A, YIF1B,
YIPF1, YIPF2, YIPF3, YIPF4, YIPF5, YIPF6, YIPF7, YJU2, YJU2B, YK004, YK019, YKT6, YLPM1, YME1L1, YOD1, YP010, YP021, YPEL1, YPEL2, YPEL3, YPEL4, YPEL5, YQ037, YRDC, YS003,
YS045, YT011, YTHDC1, YTHDC2, YTHDF1, YTHDF2, YU007, YWHAB, YWHAE, YWHAG, YWHAH, YWHAQ, YWHAZ, YY1, YY1AP1, YY2, ZACN, ZAP70, ZAR1L, ZBBX, ZBED1, ZBED10P, ZBED11, ZBED2, ZBED3,
ZBED4, ZBED5, ZBED8, ZBED8L, ZBTB1, ZBTB10, ZBTB11, ZBTB14, ZBTB16, ZBTB17, ZBTB18, ZBTB2, ZBTB20, ZBTB21, ZBTB22, ZBTB24, ZBTB25, ZBTB26, ZBTB3, ZBTB32, ZBTB33, ZBTB34, ZBTB35, ZBTB37, ZBTB38,
ZBTB39, ZBTB4, ZBTB40, ZBTB41, ZBTB42, ZBTB43, ZBTB44, ZBTB45, ZBTB46, ZBTB47, ZBTB48, ZBTB49, ZBTB5, ZBTB6, ZBTB7A, ZBTB7B, ZBTB7C, ZBTB8A, ZBTB9, ZC2HC1A, ZC2HC1B, ZC2HC1C, ZC3H10, ZC3H11A, ZC3H11D,
ZC3H12A, ZC3H12C, ZC3H12D, ZC3H13, ZC3H14, ZC3H15, ZC3H18, ZC3H3, ZC3H4, ZC3H6, ZC3H7A, ZC3H7B, ZC3H8, ZC3HAV1, ZC3HAV1L, ZC3HC1, ZC4H2, ZCCHC10, ZCCHC12, ZCCHC14, ZCCHC17, ZCCHC2, ZCCHC24, ZCCHC3, ZCCHC4,
ZCCHC7, ZCCHC8, ZCCHC9, ZCRB1, ZCWPW1, ZCWPW2, ZDBF2, ZDHHC1, ZDHHC11, ZDHHC11B, ZDHHC12, ZDHHC13, ZDHHC14, ZDHHC15, ZDHHC16, ZDHHC17, ZDHHC18, ZDHHC19, ZDHHC2, ZDHHC20, ZDHHC21, ZDHHC23, ZDHHC24, ZDHHC3, ZDHHC4,
ZDHHC5, ZDHHC6, ZDHHC7, ZDHHC8, ZDHHC9, ZEB1, ZEB2, ZER1, ZFAND1, ZFAND2A, ZFAND2B, ZFAND3, ZFAND4, ZFAND5, ZFAND6, ZFAT, ZFC3H1, ZFHX2, ZFHX3, ZFHX4, ZFP1, ZFP14, ZFP2, ZFP28, ZFP3,
ZFP30, ZFP36, ZFP36L1, ZFP36L2, ZFP37, ZFP41, ZFP42, ZFP62, ZFP64, ZFP69, ZFP69B, ZFP82, ZFP90, ZFP91, ZFPL1, ZFPM1, ZFPM2, ZFR, ZFR2, ZFTRAF1, ZFX, ZFY, ZFYVE1, ZFYVE16, ZFYVE19,
ZFYVE21, ZFYVE26, ZFYVE27, ZFYVE28, ZFYVE9, ZG16, ZGLP1, ZGPAT, ZGRF1, ZHX1, ZHX2, ZHX3, ZIC1, ZIC2, ZIC3, ZIC4, ZIK1, ZIM3, ZKSCAN1, ZKSCAN2, ZKSCAN3, ZKSCAN4, ZKSCAN5, ZKSCAN7, ZKSCAN8,
ZMAT1, ZMAT2, ZMAT3, ZMAT5, ZMIZ1, ZMIZ2, ZMPSTE24, ZMYM1, ZMYM2, ZMYM3, ZMYM4, ZMYM5, ZMYM6, ZMYND10, ZMYND11, ZMYND12, ZMYND19, ZMYND8, ZNF100, ZNF101, ZNF106, ZNF107, ZNF112, ZNF114, ZNF117,
ZNF12, ZNF121, ZNF124, ZNF132, ZNF133, ZNF134, ZNF135, ZNF136, ZNF138, ZNF14, ZNF140, ZNF141, ZNF142, ZNF143, ZNF146, ZNF148, ZNF154, ZNF155, ZNF157, ZNF16, ZNF160, ZNF165, ZNF169, ZNF17, ZNF174,
ZNF175, ZNF177, ZNF18, ZNF180, ZNF181, ZNF182, ZNF184, ZNF185, ZNF189, ZNF19, ZNF195, ZNF197, ZNF2, ZNF20, ZNF200, ZNF202, ZNF205, ZNF207, ZNF208, ZNF211, ZNF212, ZNF213, ZNF214, ZNF215, ZNF217,
ZNF219, ZNF22, ZNF22-AS1, ZNF221, ZNF222, ZNF223, ZNF224, ZNF226, ZNF227, ZNF229, ZNF23, ZNF230, ZNF232, ZNF233, ZNF235, ZNF236, ZNF239, ZNF24, ZNF248, ZNF25, ZNF250, ZNF251, ZNF254, ZNF256, ZNF257,
ZNF26, ZNF263, ZNF264, ZNF266, ZNF267, ZNF268, ZNF273, ZNF274, ZNF275, ZNF276, ZNF277, ZNF28, ZNF280A, ZNF280B, ZNF280C, ZNF280D, ZNF281, ZNF282, ZNF284, ZNF285, ZNF286A, ZNF287, ZNF292, ZNF296, ZNF3,
ZNF30, ZNF300, ZNF302, ZNF304, ZNF311, ZNF317, ZNF318, ZNF319, ZNF32, ZNF320, ZNF321P, ZNF322, ZNF324, ZNF326, ZNF329, ZNF331, ZNF333, ZNF334, ZNF335, ZNF337, ZNF33A, ZNF33B, ZNF34, ZNF341, ZNF343,
ZNF345, ZNF346, ZNF347, ZNF35, ZNF354A, ZNF354B, ZNF354C, ZNF358, ZNF362, ZNF365, ZNF366, ZNF367, ZNF37A, ZNF382, ZNF383, ZNF384, ZNF385A, ZNF385B, ZNF385D, ZNF391, ZNF394, ZNF395, ZNF396, ZNF397, ZNF398,
ZNF404, ZNF407, ZNF408, ZNF41, ZNF410, ZNF414, ZNF415, ZNF416, ZNF417, ZNF418, ZNF419, ZNF420, ZNF423, ZNF425, ZNF426, ZNF428, ZNF429, ZNF43, ZNF430, ZNF431, ZNF433, ZNF436, ZNF438, ZNF439, ZNF44,
ZNF440, ZNF441, ZNF442, ZNF443, ZNF444, ZNF445, ZNF446, ZNF449, ZNF45, ZNF451, ZNF454, ZNF460, ZNF461, ZNF462, ZNF467, ZNF468, ZNF470, ZNF471, ZNF473, ZNF474, ZNF479, ZNF48, ZNF480, ZNF483, ZNF484,
ZNF485, ZNF487, ZNF488, ZNF490, ZNF491, ZNF492, ZNF493, ZNF496, ZNF497, ZNF500, ZNF501, ZNF502, ZNF503, ZNF506, ZNF507, ZNF510, ZNF511, ZNF512, ZNF512B, ZNF513, ZNF514, ZNF516, ZNF517, ZNF518B, ZNF519,
ZNF521, ZNF524, ZNF525, ZNF526, ZNF527, ZNF528, ZNF529, ZNF530, ZNF532, ZNF534, ZNF536, ZNF540, ZNF541, ZNF543, ZNF544, ZNF546, ZNF547, ZNF548, ZNF549, ZNF550, ZNF551, ZNF552, ZNF554, ZNF555, ZNF556,
ZNF557, ZNF558, ZNF559, ZNF560, ZNF561, ZNF562, ZNF563, ZNF565, ZNF566, ZNF567, ZNF568, ZNF569, ZNF57, ZNF570, ZNF571, ZNF572, ZNF573, ZNF574, ZNF575, ZNF576, ZNF577, ZNF579, ZNF580, ZNF581, ZNF582,
ZNF583, ZNF584, ZNF585A, ZNF585B, ZNF586, ZNF587, ZNF587B, ZNF589, ZNF592, ZNF593, ZNF594, ZNF595, ZNF596, ZNF597, ZNF598, ZNF599, ZNF600, ZNF605, ZNF606, ZNF607, ZNF608, ZNF609, ZNF610, ZNF611, ZNF613,
ZNF614, ZNF615, ZNF616, ZNF618, ZNF619, ZNF620, ZNF621, ZNF622, ZNF623, ZNF624, ZNF626, ZNF627, ZNF629, ZNF630, ZNF638, ZNF639, ZNF641, ZNF644, ZNF646, ZNF648, ZNF649, ZNF652, ZNF653, ZNF654, ZNF655,
ZNF658, ZNF66, ZNF660, ZNF662, ZNF664, ZNF665, ZNF667, ZNF668, ZNF669, ZNF670, ZNF671, ZNF672, ZNF674, ZNF675, ZNF676, ZNF677, ZNF678, ZNF680, ZNF681, ZNF682, ZNF683, ZNF684, ZNF687, ZNF688, ZNF689,
ZNF69, ZNF691, ZNF692, ZNF695, ZNF696, ZNF697, ZNF699, ZNF7, ZNF70, ZNF700, ZNF701, ZNF703, ZNF704, ZNF706, ZNF707, ZNF708, ZNF709, ZNF709P, ZNF71, ZNF710, ZNF711, ZNF713, ZNF714, ZNF716, ZNF717,
ZNF721, ZNF724, ZNF726, ZNF730, ZNF732, ZNF736, ZNF738, ZNF74, ZNF740, ZNF746, ZNF747, ZNF749, ZNF750, ZNF75A, ZNF75D, ZNF76, ZNF763, ZNF764, ZNF765, ZNF766, ZNF768, ZNF77, ZNF770, ZNF771, ZNF772,
ZNF773, ZNF774, ZNF775, ZNF776, ZNF777, ZNF778, ZNF780A, ZNF780B, ZNF781, ZNF782, ZNF783, ZNF784, ZNF785, ZNF786, ZNF787, ZNF788P, ZNF789, ZNF79, ZNF790, ZNF791, ZNF792, ZNF793, ZNF799, ZNF8, ZNF80,
ZNF800, ZNF804A, ZNF804B, ZNF805, ZNF808, ZNF81, ZNF812P, ZNF813, ZNF814, ZNF816, ZNF821, ZNF823, ZNF827, ZNF83, ZNF830, ZNF831, ZNF835, ZNF836, ZNF837, ZNF839, ZNF84, ZNF841, ZNF844, ZNF845, ZNF846,
ZNF85, ZNF852, ZNF860, ZNF862, ZNF875, ZNF879, ZNF880, ZNF891, ZNF90, ZNF91, ZNF92, ZNF93, ZNF98, ZNF99, ZNFX1, ZNG1A, ZNG1B, ZNG1E, ZNG1F, ZNHIT1, ZNHIT2, ZNHIT3, ZNHIT6, ZNRD2, ZNRF1,
ZNRF2, ZNRF3, ZNRF4, ZP1, ZP2, ZP3, ZP4, ZPBP2, ZPR1, ZRANB1, ZRANB2, ZRANB3, ZRSR2, ZRSR2P1, ZSCAN1, ZSCAN12, ZSCAN16, ZSCAN18, ZSCAN2, ZSCAN20, ZSCAN21, ZSCAN22, ZSCAN23, ZSCAN25, ZSCAN29,
ZSCAN30, ZSCAN31, ZSCAN32, ZSCAN4, ZSCAN5A, ZSCAN5B, ZSCAN5C, ZSCAN9, ZSWIM1, ZSWIM2, ZSWIM3, ZSWIM4, ZSWIM5, ZSWIM6, ZSWIM7, ZSWIM8, ZSWIM9, ZUP1, ZW10, ZWILCH, ZWINT, ZXDA, ZXDB, ZXDC, ZYG11A,
ZYG11B, ZYX, ZZEF1, ZZZ3
